Organism: Homo sapiens
Source: miEAA, miRPathDB GO Molecular function mature

microRNAs (26):
hsa-miR-455-5p hsa-miR-103a-3p hsa-miR-550a-3p hsa-miR-5190 hsa-miR-497-5p hsa-miR-424-5p hsa-miR-9-3p hsa-miR-1255a hsa-miR-200b-3p hsa-miR-429 hsa-miR-1255b-5p hsa-miR-218-1-3p hsa-miR-6081 hsa-miR-8085 hsa-miR-214-3p hsa-miR-126-3p hsa-miR-6859-3p hsa-miR-152-3p hsa-miR-195-5p hsa-miR-6731-5p hsa-miR-203a-3p hsa-miR-15a-5p hsa-miR-6838-5p hsa-miR-200c-3p hsa-miR-15b-5p
hsa-miR-765

microRNA set: protein phosphorylated amino acid binding
